Organism: Macaca mulatta
Source: Gene Ontology annotations
Aspect: biological process
Evidence codes: IBA biological aspect of ancestor; IEA electronic annotation

Genes annotated directly (1):
- RARRES2 (retinoic acid receptor responder 2): involved in, IEA; IBA

Further genes annotated to more specific terms (46):
ACACB, ADRB3, AKT1, ALK, ETFBKMT, SCARB1, ABHD5, TNF, IL1B, AKT2, SCT, APOC1, PLIN5, ABCD1, APOC1A, TYSND1, A0A5F8AAQ7, ENDOU, ABCB11, SORL1, CIDEC, PLIN1, ENPP7, ADIPOQ, PNPLA2,
HCAR1, PRKAA1, PDE3B, INS, ANGPTL3, ABCD2, IRS2, DAGLB, PAK4, ADIPOR1, LONP2, APOA2, APOA5, IRS1, PRKCD, PRKACA, APOA4, HPGD, ADRA2A, CIDEA, LDLR

GO term: regulation of lipid catabolic process
Any process that modulates the frequency, rate, or extent of the chemical reactions and pathways resulting in the breakdown of lipids.
Identifier: GO:0050994
Synonyms: regulation of lipid breakdown; regulation of lipid catabolism; regulation of lipid degradation
Parent terms: is a regulation of catabolic process; is a regulation of lipid metabolic process
Regulates: regulates lipid catabolic process
Child terms with annotated genes: regulation of triglyceride catabolic process (12); regulation of fatty acid beta-oxidation (12); negative regulation of lipid catabolic process (22); positive regulation of lipid catabolic process (20); regulation of phospholipid catabolic process (5); regulation of prostaglandin catabolic process (1); regulation of glucosylceramide catabolic process (1)
